# autosomal recessive nonsyndromic deafness 67

Organism: Danio rerio
Source: Alliance of Genome Resources disease annotations
Evidence codes: IEA electronic annotation

An autosomal recessive nonsyndromic deafness that is characterized by prelingual onset with severe to profound, stable hearing loss and has material basis in mutation in the LHFPL5 gene on chromosome 6p21.

Associated genes (5):
- lhfpl4b (LHFPL tetraspan subfamily member 4b): implicated via orthology, IEA based on Tmhs (Dme)
- lhfpl5b (LHFPL tetraspan subfamily member 5b): implicated via orthology, IEA based on LHFPL5 (Hsa), Tmhs (Dme)
- lhfpl3 (LHFPL tetraspan subfamily member 3): implicated via orthology, IEA based on Tmhs (Dme)
- lhfpl5a (LHFPL tetraspan subfamily member 5a): implicated via orthology, IEA based on LHFPL5 (Hsa)
- lhfpl4a (LHFPL tetraspan subfamily member 4a): implicated via orthology, IEA based on Tmhs (Dme)

Identifier: DOID:0110518
Synonyms: autosomal recessive deafness 67; AUTOSOMAL RECESSIVE NONSYNDROMIC HEARING LOSS 67; DFNB67; LHFPL5-RELATED CONDITION
Parent terms: is a autosomal recessive nonsyndromic deafness
